Disease: Miura type epiphyseal chondrodysplasia
Species: Homo sapiens
Database: Alliance of Genome Resources disease annotations
Description: A bone developmental disease characterized by tall stature, scoliosis and macrodactyly of the great toes that has material basis in heterozygous mutation in the NPR2 gene on chromosome 9p13.
Identifier: DOID:0070316
Synonyms: ECDM; Miura type of epiphyseal chondrodysplasia; tall stature-scoliosis-macrodactyly of the great toes syndrome; tall stature-scoliosis-macrodactyly of the halluces syndrome
Parent terms: is a autosomal dominant disease; is a bone development disease; is a osteochondrodysplasia
Evidence codes: IAGP association of genotype and phenotype

Associated genes (1):
- NPR2 (natriuretic peptide receptor 2): implicated, IAGP
